Organism: Homo sapiens
Source: Enrichr library Rare Diseases AutoRIF ARCHS4 Predictions
Set type: genes associated with a disease
Resource: https://amp.pharm.mssm.edu/geneshot/

Genes (200):
ADAM8, ADCY7, ADGRE2, ADGRE5, ADORA2A, AKNA, AOAH, AP5B1, APBB1IP, APOBR, ARAP1, ARHGAP25, ARHGAP27, ARHGAP30, ARHGAP4, ARHGAP45, ARHGAP9, ARHGEF1, ARID5A, ARPC1B, ARRB2, BCL3, CARD11, CASP4, CCDC88B,
CCR1, CCR5, CD3E, CD4, CD48, CD53, CDC42SE1, CHST11, CORO1A, CORO7, CSF2RB, CSK, CTSS, CYBA, CYTH1, CYTH4, CYTIP, DEF6, DENND1C, DHX58, DOCK2, DOCK8, EFHD2, EHBP1L1, EHD1,
ELF4, ELL, EML3, ETS1, EVI2B, FERMT3, FGR, FMNL1, GAK, GBP2, GMIP, GNAI2, GPR132, GPSM3, GRK2, GRK6, HCK, HCLS1, HELZ2, HLA-A, HLA-B, HLA-C, HLA-E, ICAM3, IKZF1,
IL10RA, IL16, IL17RA, IL4R, IL6R, IRF1, IRF5, IRF7, IRF9, ISG20, ITGAL, ITGAX, JAK3, KLF13, LAPTM5, LCP1, LCP2, LGALS9, LILRB1, LILRB2, LILRB3, LITAF, LPXN, LRCH4, LSP1,
LYN, MAN2B1, MGAT1, MOB3A, MX2, MYO1F, MYO1G, MYO9B, NADK, NBEAL2, NCF1, NCF1B, NCF1C, NCF2, NCKAP1L, NFKB1, NFKB2, NINJ1, NLRC5, NOD2, OAS2, OGFR, OSCAR, PARP10, PARP12,
PARP14, PARVG, PIK3AP1, PIK3CD, PIK3R5, PILRA, PLCB2, PLEKHO2, PPM1M, PPP1R18, PRKCD, PSD4, PSTPIP1, PTAFR, PTK2B, PTPN6, PTPRC, RAC2, RAPGEF1, RASAL3, RASSF5, RELB, RHOG, RIN3, RNF19B,
RPS6KA1, RUNX3, SASH3, SBNO2, SELPLG, SH3BP1, SHKBP1, SIGLEC9, SIPA1, SLC15A3, SMAP2, SPI1, SQOR, STAT5A, STAT5B, STAT6, STK4, STK40, STX11, STXBP2, SUN2, TAGAP, TAP1, TCIRG1, TEP1,
TFEB, TGFB1, THEMIS2, TLR2, TLR8, TMC6, TMC8, TNFAIP2, TNFAIP8, TNFRSF14, TNFRSF1B, TNIP1, TRAF1, TRIM22, TRIM25, TYK2, TYMP, UNC93B1, VASP, VAV1, VSIR, WAS, WIPF1, ZC3H12A, ZNFX1

Gene set: Caspase-8 deficiency
